Organism: Macaca mulatta
Source: Gene Ontology annotations
Aspect: biological process
Evidence codes: IBA biological aspect of ancestor; IEA electronic annotation

Genes annotated directly (6):
- GPSM1 (G protein signaling modulator 1): involved in, IBA
- NDEL1 (nudE neurodevelopment protein 1 like 1): involved in, IBA
- ANKFN1 (ankyrin repeat and fibronectin type III domain containing 1): involved in, IBA
- CDK5RAP2 (CDK5 regulatory subunit associated protein 2): involved in, IBA; IEA
- NUMA1 (nuclear mitotic apparatus protein 1): involved in, IBA; IEA
- GPSM2 (G protein signaling modulator 2): involved in, IBA; IEA

Genes annotated directly: involved in, IEA (15):
ARHGEF2, CCDC66, CENPA, ENKD1, GJA1, HDAC3, HTT, ITGB1, KAT5, MAPRE1, MISP, NDC80, PAFAH1B1, PKHD1, ZW10

Genes annotated directly: involved in, IEA; IBA (5):
UBXN2B DCTN1 NSFL1C SPDL1 NDE1

GO term: establishment of mitotic spindle orientation
A cell cycle process that sets the alignment of mitotic spindle relative to other cellular structures.
Identifier: GO:0000132
Synonyms: establishment of spindle orientation involved in mitotic cell cycle; mitotic spindle orientation; orienting of mitotic spindle
Parent terms: is a establishment of mitotic spindle localization; is a establishment of spindle orientation
